Organism: Gallus gallus
Source: Gene Ontology annotations
Aspect: molecular function
Evidence codes: IEA electronic annotation

Genes annotated directly (3):
- TRHDE (thyrotropin releasing hormone degrading enzyme): enables, IEA
- PGPEP1: enables, IEA
- PGPEP1L: enables, IEA

GO term: pyroglutamyl-peptidase activity
Catalysis of the release of the N-terminal pyroglutamyl group from a peptide or protein.
Identifier: GO:0016920
Parent terms: is a cysteine-type peptidase activity; is a omega peptidase activity
